# Small cell lung cancer limited stage

Organism: Homo sapiens
Source: DisGeNET, all sources
Class: Neoplastic Process

Score below 0.1, mostly text-mined (14):
CEACAM5, SMUG1, PARP1, BCL2, CEACAM3, CEACAM7, NQO1, ENO2, MET, PSG2, SPP1, TERT, SCLC1, ALLC

UMLS: C0278725
